GO term: muscle organ development
Species: Canis lupus familiaris
Database: Gene Ontology annotations
Description: The process whose specific outcome is the progression of the muscle over time, from its formation to the mature structure. The muscle is an organ consisting of a tissue made up of various elongated cells that are specialized to contract and thus to produce movement and mechanical work.
Identifier: GO:0007517
Parent terms: is a animal organ development; is a muscle structure development
Child terms with annotated genes: branchiomeric skeletal muscle development (2); muscle organ morphogenesis (36); skeletal muscle organ development (42)
Aspect: biological process
Evidence codes: IBA biological aspect of ancestor; IEA electronic annotation

Genes annotated directly (2):
- LOC119870089 (homeobox protein Mohawk): involved in, IBA; IEA
- LOC487079 (homeobox protein Mohawk): involved in, IBA; IEA

Genes annotated directly: involved in, IEA (7):
FHL1, KY, MYF5, MYF6, MYOD1, MYOG, SGCB

Further genes annotated to more specific terms (73):
ANHX, ANKRD1, BMP10, BMPR1A, CAV2, CFLAR, CHRND, DAG1, DES, DLL4, DMD, DSP, EDNRA, EFEMP2, ENG, FOXH1, FOXP2, HAND1, HEY2, ISL1, KLHL40, KLHL41, LEMD2, LMOD3, MED1,
MEGF10, MSC, MSTN, MYBPC3, MYH14, MYL11, MYL2, MYL3, MYLK, MYLK2, MYMX, MYORG, MYOZ2, MYOZ3, NOG, NOTCH1, NPHS1, PAX7, PKP2, PLEC, POPDC1, POPDC2, POPDC3, POU4F1, PROX1,
RTL1, RYR1, S1PR1, SCN11A, SELENON, SHOX2, SIX1, SIX4, SMAD4, SMAD7, STRA6, TBX20, TCAP, TCF21, TGFB1, TGFB2, TNNC1, TNNT2, TTN, VPS54, VRK3, ZFPM1, ZFPM2
